Organism: Homo sapiens
Source: DisGeNET, all sources
Class: Disease or Syndrome

Score 0.3 or more (2):
HLA-A, HLA-E

Score below 0.1, mostly text-mined (7):
TRBV20OR9-2, FAS, ITGB2, TRG, TRGC1, TSPYL2, TARP

Disease: Parapsoriasis en Plaques
UMLS: C0162442
